GO term: gonadotropin secretion
Species: Sus scrofa
Database: Gene Ontology annotations
Description: The regulated release of a gonadotropin, any hormone that stimulates the gonads, especially follicle-stimulating hormone and luteinizing hormone.
Identifier: GO:0032274
Synonyms: gonadotrophin secretion
Parent terms: is a hormone secretion
Child terms with annotated genes: luteinizing hormone secretion (1)
Aspect: biological process
Evidence codes: IEA electronic annotation

Genes annotated directly (1):
- NIBAN2 (niban apoptosis regulator 2): involved in, IEA

Further genes annotated to more specific terms (1):
FOXD1
